Organism: Homo sapiens
Source: GenCC gene-disease validity submissions

Genes (1):
- MED11 (mediator complex subunit 11): limited (autosomal recessive, Ambry Genetics); strong (autosomal recessive, Labcorp Genetics (formerly Invitae)) PMID:36001086; moderate (autosomal recessive, G2P) PMID:36001086; strong (autosomal recessive, PanelApp Australia) PMID:36001086

Disease: neurodegeneration with developmental delay, early respiratory failure, myoclonic seizures, and brain abnormalities
Identifier: MONDO:0957225
